Drugs and their targets in the Therapeutic Target Database (DSigDB)
Organism: Homo sapiens

sulfate: inhibitor of CA1
cyanate: inhibitor of CA1
Fulminic acid: inhibitor of CA1
4-Butylphenylboronic acid: inhibitor of CA1
trans-2-(4-Biphenyl)vinylboronic acid: inhibitor of CA1
styrylboronic acid: inhibitor of CA1
Prop-2-ynyl 4-sulfamoylbenzoate: inhibitor of CA1
2-Hydroxycinnamic acid: inhibitor of CA1
BENZENESULFONAMIDE: inhibitor of CA1
4-Bromophenylboronic acid: inhibitor of CA1
2,4-Dichloro-5-sulfamoylbenzoic acid: inhibitor of CA1
Iodide: inhibitor of CA1, CA2
2-Naphthaleneboronic acid: inhibitor of CA1, CA2
phenoxyarsonous acid: inhibitor of CA1, CA2
chloride: inhibitor of CA1, CA2
nitrate: inhibitor of CA1, CA2
4-Methoxyphenylboronic acid: inhibitor of CA1, FAAH
Phenethylboronic acid: inhibitor of CA1, FAAH, CA2
4-Biphenylboronic acid: inhibitor of CA1, FAAH, CA2
N-(4-sulfamoylphenyl)benzamide: inhibitor of CA12
2,2,2-trifluoro-N-(4-sulfamoylphenyl)acetamide: inhibitor of CA12
azo-sulfonamide, 1c: inhibitor of CA12
ST50982048: inhibitor of CA12
CHEMBL370526: inhibitor of CA12
CHEMBL193648: inhibitor of CA12
N-(4-sulfamoylphenyl)butanamide: inhibitor of CA12
N-(4-sulfamoylphenyl)propanamide: inhibitor of CA12
4-((4-aminophenyl)diazenyl)benzenesulfonamide: inhibitor of CA12
ZINC00073524: inhibitor of CA12
CHEMBL1165321: inhibitor of CA12
4-(4'-Hydroxyphenyl)diazenylbenzenesulfonamide: inhibitor of CA12
CHEMBL1163599: inhibitor of CA12
CHEMBL1165118: inhibitor of CA12
CHEMBL1164572: inhibitor of CA12
CHEMBL183913: inhibitor of CA12
N-(4-cyanophenyl)sulfamide: inhibitor of CA12
Propanamide, N-[4-(aminosulfonyl)phenyl]-2-methyl-: inhibitor of CA12
4-Benzenesulfonylamino-benzenesulfonamide: inhibitor of CA12
CHEMBL1240573: inhibitor of CA12
4-(Methylamino)Benzenesulfonamide: inhibitor of CA12
